cd151
Homo sapiens, Harmonizome dataset GeneRIF Biological Term Annotations

CD151 molecule (Raph blood group). The protein encoded by this gene is a member of the transmembrane 4 superfamily, also known as the tetraspanin family. Most of these members are cell-surface proteins that are characterized by the presence of four hydrophobic domains. The proteins mediate signal transduction events that play a role in the regulation of cell development, activation, growth and motility. This encoded protein is a cell surface glycoprotein that is known to complex with integrins and other transmembrane 4 superfamily proteins. It is involved in cellular processes including cell adhesion and may regulate integrin trafficking and/or function. This protein enhances cell motility, invasion and metastasis of cancer cells. Multiple alternatively spliced transcript variants that encode the same protein have been described for this gene. [provided by RefSeq, Jul 2008] (NCBI Entrez Gene Database, 977)

Set type: biological term
Association: gene-biological term associations from literature-supported statements describing functions of genes
Measurement: association by literature curation

Genes (29):
ADAMTS5, CD151, CD44, CD55, CD81, CD82, CD9, ERBB2, IGF1, ITGA2B, ITGA3, ITGA4, ITGA6, ITGB1, ITGB3, ITGB4, KRAS, MET, MIR22, MMP14, MMP2, MMP7, MMP9, RAC1, RHOA,
SLC14A1, SP1, VCAM1, ZDHHC2
